Compound: NIGULDIPINE
Species: Homo sapiens
Database: Probes & Drugs

Targets (7):
- ABCG2 (ATP binding cassette subfamily G member 2 (JR blood group)): cellular pActivity 5.21
- FFP: biochemical pActivity 4.4
- FTL (ferritin light chain): biochemical pActivity 5.15
- HTT (huntingtin): biochemical pActivity 4.55
- KCNK2 (potassium two pore domain channel subfamily K member 2): biochemical pActivity 6.12; cellular pActivity 6.37
- MAPT (microtubule associated protein tau): biochemical pActivity 4.88
- RORC (RAR related orphan receptor C): biochemical pActivity 4.45
